Organism: Arabidopsis thaliana
Source: Gene Ontology annotations
Aspect: molecular function
Evidence codes: IEA electronic annotation; ISS sequence or structural similarity

Genes annotated directly (1):
- AT1G29880 (glycyl-tRNA synthetase / glycine-tRNA ligase): enables, ISS; IEA

GO term: ATP:ATP adenylyltransferase activity
Catalysis of the reaction: 2 ATP + H+ = diphosphate + P(1),P(4)-bis(5'-adenosyl)tetraphosphate.
Identifier: GO:0141192
Parent terms: is a adenylyltransferase activity
